GO term: regulation of translation in response to endoplasmic reticulum stress
Species: Mus musculus
Database: Gene Ontology annotations
Description: Modulation of the frequency, rate or extent of translation as a result of endoplasmic reticulum stress.
Identifier: GO:0036490
Synonyms: regulation of translation in response to ER stress
Parent terms: is a regulation of translation in response to stress; part of response to endoplasmic reticulum stress
Child terms with annotated genes: regulation of translation initiation in response to endoplasmic reticulum stress (4); positive regulation of translation in response to endoplasmic reticulum stress (5); negative regulation of translation in response to endoplasmic reticulum stress (4)
Aspect: biological process
Evidence codes: IEA electronic annotation; ISO sequence orthology

Genes annotated directly (2):
- Ppp1r15a (protein phosphatase 1, regulatory subunit 15A): involved in, ISO
- Eif2s1 (eukaryotic translation initiation factor 2, subunit 1 alpha): involved in, IEA; ISO

Further genes annotated to more specific terms (8):
- Eif2ak3 (eukaryotic translation initiation factor 2 alpha kinase 3)
- Nck2 (non-catalytic region of tyrosine kinase adaptor protein 2)
- Eif4g1 (eukaryotic translation initiation factor 4, gamma 1)
- Map3k20 (mitogen-activated protein kinase kinase kinase 20)
- Ddx3x (DEAD box helicase 3, X-linked)
- Nck1 (non-catalytic region of tyrosine kinase adaptor protein 1)
- Dnajc3 (DnaJ heat shock protein family (Hsp40) member C3)
- Sesn2 (sestrin 2)
